GO term: cytoplasmic translation
Species: Caenorhabditis elegans
Database: Gene Ontology annotations
Description: The chemical reactions and pathways resulting in the formation of a protein in the cytoplasm. This is a ribosome-mediated process in which the information in messenger RNA (mRNA) is used to specify the sequence of amino acids in the protein.
Identifier: GO:0002181
Parent terms: is a translation
Child terms with annotated genes: cytoplasmic translational elongation (11); cytoplasmic translational initiation (23); cytoplasmic translational termination (1)
Aspect: biological process
Evidence codes: IBA biological aspect of ancestor; IEA electronic annotation; ISS sequence or structural similarity

Genes annotated directly (7):
- rps-23 (Small ribosomal subunit protein uS12): involved in, ISS
- R74.7 (Putative tRNA (cytidine(32)/guanosine(34)-2'-O)-methyltransferase): involved in, ISS; IEA
- rps-15A (Ribosomal Protein, Small subunit): involved in, IEA
- rps-10 (Plectin/eS10 N-terminal domain-containing protein): involved in, IEA
- sars-1 (putative serine--tRNA ligase, cytoplasmic): involved in, ISS; IBA
- rps-28 (Small ribosomal subunit protein eS28): involved in, ISS
- rps-26 (Small ribosomal subunit protein eS26): involved in, ISS

Genes annotated directly: involved in, IBA (28):
- C02F5.3 (putative GTP-binding protein C02F5.3)
- F27D4.4 (Zinc finger CCCH domain-containing protein 15 homolog)
- rpl-15 (Large ribosomal subunit protein eL15)
- rpl-17 (Large ribosomal subunit protein uL22)
- rpl-18 (Large ribosomal subunit protein eL18)
- rpl-18A (Large ribosomal subunit protein eL20)
- rpl-22 (Large ribosomal subunit protein eL22)
- rpl-24 (Large ribosomal subunit protein eL24)
- rpl-26 (Large ribosomal subunit protein uL24)
- rpl-29 (60S ribosomal protein L29)
- rpl-31 (Large ribosomal subunit protein eL31)
- rpl-35A (Large ribosomal subunit protein eL33)
- rpl-36 (Large ribosomal subunit protein eL36)
- rpl-36A (Large ribosomal subunit protein eL42)
- rpl-38 (Large ribosomal subunit protein eL38)
- rpl-39 (Large ribosomal subunit protein eL39)
- rpl-6 (Large ribosomal subunit protein eL6)
- rpl-8 (Large ribosomal subunit protein uL2)
- rpl-9 (Large ribosomal subunit protein uL6)
- rplp-0 (Large ribosomal subunit protein uL10)
- rplp-1 (Large ribosomal subunit protein P1)
- rps-21 (Small ribosomal subunit protein eS21)
- rps-24 (Small ribosomal subunit protein eS24)
- rps-29 (Small ribosomal subunit protein uS14)
- rps-8 (Small ribosomal subunit protein eS8)
- rpsa-1 (Small ribosomal subunit protein uS2)
- T07A9.14 (Small ribosomal subunit protein eS24)
- T28D6.6 (Developmentally-regulated GTP-binding protein 1;OBG-type G domain-containing protein)

Further genes annotated to more specific terms (35):
eif-3.C, eif-3.B, erfa-1, F57B9.3, trip-4, znf-598, eif-3.D, eif-2Balpha, rplp-2.2, pelo-1, eif-3.K, eif-2gamma, rack-1, eif-2beta, hbs-1, eif-3.L, egl-45, Y82E9BR.18, eif-3.G, eif-2Bdelta, eif-2D, C13F10.5, Y47D3A.21, cif-1, inf-1,
eif-2Bgamma, eif-3.F, eif-3.I, rplp-2.1, C11D2.7, Y53G8AR.5, Y54E10A.11, C37C3.2, eif-3.E, eif-3.H
